Phenotype: haploinsufficient (part 3 of 12)
Species: Saccharomyces cerevisiae S288C
Database: Saccharomyces Genome Database phenotype annotations
Description: The heterozygous diploid displays a decreased growth rate relative to a diploid that is homozygous wild type at that locus.
Identifier: APO:0000152
Parent terms: is a fitness
Child terms with annotated genes: haploinsufficient (NVP-BHS345) (21)
Aspect: observable

Genes whose perturbation gives this phenotype, continued:
- SEC28: null, heterozygous diploid, competitive growth, turbidostat growth in FPM medium, Relative growth score: -0.0224 PMID:22244311
- KTR7: null, heterozygous diploid, competitive growth, turbidostat growth in FPM medium, Relative growth score: -0.0029 PMID:22244311
- SSP120: null, heterozygous diploid, competitive growth, turbidostat growth in FPM medium, Relative growth score: -0.0046 PMID:22244311
- GPI14: null, heterozygous diploid, competitive growth, turbidostat growth in FPM medium, Relative growth score: -0.0033 PMID:22244311; null, heterozygous diploid, systematic mutation set PMID:29768403
- NHP2: null, heterozygous diploid, systematic mutation set PMID:29768403
- RPL19B: null, heterozygous diploid, competitive growth PMID:15716499; null, heterozygous diploid, competitive growth, turbidostat growth in FPM medium, Relative growth score: -0.019 PMID:22244311
- SNF2: null, heterozygous diploid, competitive growth, turbidostat growth in FPM medium, Relative growth score: -0.0039 PMID:22244311
- ATM1: null, heterozygous diploid, competitive growth, turbidostat growth in FPM medium, Relative growth score: -0.0055 PMID:22244311
- MSD1 (aspartate--tRNA ligase MSD1): null, heterozygous diploid, competitive growth, turbidostat growth in FPM medium, Relative growth score: -0.0123 PMID:22244311
- TMA64: null, heterozygous diploid, competitive growth, turbidostat growth in FPM medium, Relative growth score: -0.0049 PMID:22244311
- HAP4: null, heterozygous diploid, competitive growth, turbidostat growth in FPM medium, Relative growth score: -0.004 PMID:22244311
- SHR3: null, heterozygous diploid, competitive growth, turbidostat growth in FPM medium, Relative growth score: -0.006 PMID:22244311; null, heterozygous diploid, systematic mutation set PMID:29768403
- TFB2: null, heterozygous diploid, competitive growth, turbidostat growth in FPM medium, Relative growth score: -0.0128 PMID:22244311; null, heterozygous diploid, systematic mutation set PMID:29768403
- YCR087W: null, heterozygous diploid, competitive growth, turbidostat growth in FPM medium, Relative growth score: -0.0226 PMID:22244311
- UTP7: null, heterozygous diploid, competitive growth, conditions that mimic Phase II of a batch fermentation (equi PMID:24040173
- FET4: null, heterozygous diploid, competitive growth, turbidostat growth in FPM medium, Relative growth score: -0.0029 PMID:22244311
- COX10: null, heterozygous diploid, competitive growth, turbidostat growth in FPM medium, Relative growth score: -0.0056 PMID:22244311
- RDS1: null, heterozygous diploid, competitive growth, turbidostat growth in FPM medium, Relative growth score: -0.0059 PMID:22244311
- GRS1: null, heterozygous diploid, competitive growth, turbidostat growth in FPM medium, Relative growth score: -0.003 PMID:22244311; null, heterozygous diploid, systematic mutation set PMID:29768403
- VBA1: null, heterozygous diploid, competitive growth, turbidostat growth in FPM medium, Relative growth score: -0.0058 PMID:22244311
- TFC1: null, heterozygous diploid, competitive growth, turbidostat growth in FPM medium, Relative growth score: -0.0151 PMID:22244311; null, heterozygous diploid, systematic mutation set PMID:29768403
- RAD51: null, heterozygous diploid, competitive growth, turbidostat growth in FPM medium, Relative growth score: -0.0113 PMID:22244311
- SDC1: null, heterozygous diploid, competitive growth, turbidostat growth in FPM medium, Relative growth score: -0.0044 PMID:22244311
- VPS24: null, heterozygous diploid, competitive growth, turbidostat growth in FPM medium, Relative growth score: -0.0023 PMID:22244311
- PAN1: null, heterozygous diploid, competitive growth PMID:15716499
- RRP1: null, heterozygous diploid, systematic mutation set PMID:29768403
- YPL102C: null, heterozygous diploid, competitive growth, turbidostat growth in FPM medium, Relative growth score: -0.0036 PMID:22244311; null, heterozygous diploid, competitive growth, conditions that mimic Phase I of a batch fermentation (equiv PMID:24040173; null, heterozygous diploid, competitive growth, conditions that mimic Phase II of a batch fermentation (equi PMID:24040173
- GAL11: null, heterozygous diploid, competitive growth, turbidostat growth in FPM medium, Relative growth score: -0.0082 PMID:22244311
- YKL083W: null, heterozygous diploid, competitive growth, turbidostat growth in FPM medium, Relative growth score: -0.0055 PMID:22244311
- SPC3: null, heterozygous diploid, systematic mutation set PMID:29768403
- NUF2: null, heterozygous diploid, systematic mutation set PMID:29768403
- CWC25 (U2-type spliceosomal complex subunit CWC25): null, heterozygous diploid, competitive growth, turbidostat growth in FPM medium, Relative growth score: -0.0055 PMID:22244311; null, heterozygous diploid, systematic mutation set PMID:29768403
- RPS18A: null, heterozygous diploid, competitive growth PMID:15716499
- RPS4B: null, heterozygous diploid, competitive growth PMID:15716499; null, heterozygous diploid, competitive growth, turbidostat growth in FPM medium, Relative growth score: -0.0053 PMID:22244311
- MDM10: null, heterozygous diploid, competitive growth, turbidostat growth in FPM medium, Relative growth score: -0.0049 PMID:22244311
- MNT2: null, heterozygous diploid, competitive growth, turbidostat growth in FPM medium, Relative growth score: -0.0039 PMID:22244311
- KCS1: null, heterozygous diploid, competitive growth, turbidostat growth in FPM medium, Relative growth score: -0.0033 PMID:22244311
- KRS1: null, heterozygous diploid, competitive growth, turbidostat growth in FPM medium, Relative growth score: -0.004 PMID:22244311
- EMI1: null, heterozygous diploid, competitive growth, turbidostat growth in FPM medium, Relative growth score: -0.0022 PMID:22244311; null, heterozygous diploid, competitive growth, conditions that mimic Phase I of a batch fermentation (equiv PMID:24040173
- RPL5 (60S ribosomal protein uL18 RPL5): null, heterozygous diploid, competitive growth PMID:15716499; null, heterozygous diploid, competitive growth, turbidostat growth in FPM medium, Relative growth score: -0.0213 PMID:22244311; null, heterozygous diploid, systematic mutation set PMID:29768403
- GFD2: null, heterozygous diploid, competitive growth, turbidostat growth in FPM medium, Relative growth score: -0.0234 PMID:22244311
- BCK1: null, heterozygous diploid, competitive growth, turbidostat growth in FPM medium, Relative growth score: -0.005 PMID:22244311; null, heterozygous diploid, competitive growth, conditions that mimic Phase I of a batch fermentation (equiv PMID:24040173
- TRP5: null, heterozygous diploid, competitive growth, turbidostat growth in FPM medium, Relative growth score: -0.0046 PMID:22244311
- YKL169C: null, heterozygous diploid, competitive growth, turbidostat growth in FPM medium, Relative growth score: -0.0059 PMID:22244311
- TIF34: null, heterozygous diploid, competitive growth, turbidostat growth in FPM medium, Relative growth score: -0.0074 PMID:22244311
- YKE4: null, heterozygous diploid, competitive growth, turbidostat growth in FPM medium, Relative growth score: -0.0042 PMID:22244311
- DUF1: null, heterozygous diploid, competitive growth, turbidostat growth in FPM medium, Relative growth score: -0.0097 PMID:22244311
- DAP1: null, heterozygous diploid, competitive growth, turbidostat growth in FPM medium, Relative growth score: -0.003 PMID:22244311; null, heterozygous diploid, competitive growth, conditions that mimic Phase I of a batch fermentation (equiv PMID:24040173; null, heterozygous diploid, competitive growth, conditions that mimic Phase II of a batch fermentation (equi PMID:24040173
- MMF1: null, heterozygous diploid, systematic mutation set PMID:29768403
- ELF1: null, heterozygous diploid, competitive growth, turbidostat growth in FPM medium, Relative growth score: -0.0203 PMID:22244311
- VPS9 (guanine nucleotide exchange factor VPS9): null, heterozygous diploid, competitive growth, turbidostat growth in FPM medium, Relative growth score: -0.0053 PMID:22244311
- SGF29: null, heterozygous diploid, competitive growth, conditions that mimic Phase I of a batch fermentation (equiv PMID:24040173
- ASA1: null, heterozygous diploid, competitive growth, turbidostat growth in FPM medium, Relative growth score: -0.0042 PMID:22244311
- IPA1: null, heterozygous diploid, competitive growth, turbidostat growth in FPM medium, Relative growth score: -0.0061 PMID:22244311; null, heterozygous diploid, systematic mutation set PMID:29768403
- HRQ1: null, heterozygous diploid, competitive growth, conditions that mimic Phase I of a batch fermentation (equiv PMID:24040173
- YGL024W: null, heterozygous diploid, competitive growth, turbidostat growth in FPM medium, Relative growth score: -0.012 PMID:22244311
- RDI1: null, heterozygous diploid, competitive growth, turbidostat growth in FPM medium, Relative growth score: -0.0032 PMID:22244311
- MTG2: null, heterozygous diploid, competitive growth PMID:15716499
- AHC2: null, heterozygous diploid, competitive growth, turbidostat growth in FPM medium, Relative growth score: -0.0121 PMID:22244311
- VPS34: null, heterozygous diploid, competitive growth, turbidostat growth in FPM medium, Relative growth score: -0.0037 PMID:22244311
- INO2: null, heterozygous diploid, competitive growth, turbidostat growth in FPM medium, Relative growth score: -0.0411 PMID:22244311
- CYK3: null, heterozygous diploid, competitive growth, turbidostat growth in FPM medium, Relative growth score: -0.0041 PMID:22244311
- YKR015C: null, heterozygous diploid, competitive growth, turbidostat growth in FPM medium, Relative growth score: -0.0034 PMID:22244311
- OCA1 (putative tyrosine protein phosphatase OCA1): null, heterozygous diploid, competitive growth, turbidostat growth in FPM medium, Relative growth score: -0.0022 PMID:22244311
- HMS2: null, heterozygous diploid, competitive growth, turbidostat growth in FPM medium, Relative growth score: -0.0046 PMID:22244311
- IRC19: null, heterozygous diploid, competitive growth, turbidostat growth in FPM medium, Relative growth score: -0.0074 PMID:22244311
- YNL276C: null, heterozygous diploid, competitive growth, turbidostat growth in FPM medium, Relative growth score: -0.003 PMID:22244311
- RQT4: null, heterozygous diploid, competitive growth, turbidostat growth in FPM medium, Relative growth score: -0.0034 PMID:22244311
- DPS1: null, heterozygous diploid, systematic mutation set PMID:29768403
- PDS5: null, heterozygous diploid, competitive growth, turbidostat growth in FPM medium, Relative growth score: -0.0034 PMID:22244311
- TNA1: null, heterozygous diploid, competitive growth, turbidostat growth in FPM medium, Relative growth score: -0.0028 PMID:22244311
- RRN11: null, heterozygous diploid, systematic mutation set PMID:29768403
- SER2: null, heterozygous diploid, competitive growth, turbidostat growth in FPM medium, Relative growth score: -0.0055 PMID:22244311
- YOL166C: null, heterozygous diploid, competitive growth, turbidostat growth in FPM medium, Relative growth score: -0.004 PMID:22244311
- ATG45: null, heterozygous diploid, competitive growth, turbidostat growth in FPM medium, Relative growth score: -0.0037 PMID:22244311
- YPL251W: null, heterozygous diploid, competitive growth, turbidostat growth in FPM medium, Relative growth score: -0.0113 PMID:22244311
- RRG9: null, heterozygous diploid, competitive growth, turbidostat growth in FPM medium, Relative growth score: -0.0044 PMID:22244311
- ARP9: null, heterozygous diploid, systematic mutation set PMID:29768403
- BRR1: null, heterozygous diploid, competitive growth, turbidostat growth in FPM medium, Relative growth score: -0.0037 PMID:22244311; null, heterozygous diploid, competitive growth, conditions that mimic Phase I of a batch fermentation (equiv PMID:24040173
- ATG5 (Atg5p): null, heterozygous diploid, competitive growth, turbidostat growth in FPM medium, Relative growth score: -0.0048 PMID:22244311
- DBP2: null, heterozygous diploid, systematic mutation set PMID:29768403
- YGR176W: null, heterozygous diploid, competitive growth, turbidostat growth in FPM medium, Relative growth score: -0.0023 PMID:22244311
- RPN11: null, heterozygous diploid, competitive growth PMID:15716499; null, heterozygous diploid, competitive growth, turbidostat growth in FPM medium, Relative growth score: -0.0137 PMID:22244311
- SMK1: null, heterozygous diploid, competitive growth, turbidostat growth in FPM medium, Relative growth score: -0.0042 PMID:22244311
- CCT2: null, heterozygous diploid, competitive growth PMID:15716499; null, heterozygous diploid, competitive growth, turbidostat growth in FPM medium, Relative growth score: -0.016 PMID:22244311; null, heterozygous diploid, systematic mutation set PMID:29768403
- VPS51: null, heterozygous diploid, competitive growth, conditions that mimic Phase II of a batch fermentation (equi PMID:24040173
- HMF1 (putative isoleucine biosynthesis protein HMF1): null, heterozygous diploid, competitive growth, turbidostat growth in FPM medium, Relative growth score: -0.0027 PMID:22244311
- DBP7: null, heterozygous diploid, competitive growth, turbidostat growth in FPM medium, Relative growth score: -0.0037 PMID:22244311
- TAD2: null, heterozygous diploid, systematic mutation set PMID:29768403
- BIT2: null, heterozygous diploid, competitive growth, turbidostat growth in FPM medium, Relative growth score: -0.0026 PMID:22244311
- PIG1: null, heterozygous diploid, competitive growth, turbidostat growth in FPM medium, Relative growth score: -0.0027 PMID:22244311
- SUA7: null, heterozygous diploid, competitive growth, turbidostat growth in FPM medium, Relative growth score: -0.0046 PMID:22244311; null, heterozygous diploid, systematic mutation set PMID:29768403
- YDR193W: null, heterozygous diploid, competitive growth, turbidostat growth in FPM medium, Relative growth score: -0.003 PMID:22244311
- CTK1: null, heterozygous diploid, competitive growth, turbidostat growth in FPM medium, Relative growth score: -0.0069 PMID:22244311
- YMR320W: null, heterozygous diploid, competitive growth, turbidostat growth in FPM medium, Relative growth score: -0.005 PMID:22244311
- MAL12: null, heterozygous diploid, competitive growth, turbidostat growth in FPM medium, Relative growth score: -0.0058 PMID:22244311
- RPL33A: null, heterozygous diploid, competitive growth PMID:15716499; null, heterozygous diploid, systematic mutation set PMID:24374339; null, heterozygous diploid, systematic mutation set PMID:29768403
- PAU8: null, heterozygous diploid, competitive growth, turbidostat growth in FPM medium, Relative growth score: -0.0078 PMID:22244311
- SPR6: null, heterozygous diploid, competitive growth, conditions that mimic Phase II of a batch fermentation (equi PMID:24040173
- SWH1: null, heterozygous diploid, competitive growth, turbidostat growth in FPM medium, Relative growth score: -0.0064 PMID:22244311
- RFC2 (replication factor C subunit 2): null, heterozygous diploid, systematic mutation set PMID:29768403
- UBP3 (mRNA-binding ubiquitin-specific protease UBP3): null, heterozygous diploid, competitive growth, conditions that mimic Phase I of a batch fermentation (equiv PMID:24040173
- TIF35: null, heterozygous diploid, competitive growth PMID:15716499; null, heterozygous diploid, competitive growth, turbidostat growth in FPM medium, Relative growth score: -0.0125 PMID:22244311; null, heterozygous diploid, systematic mutation set PMID:29768403
- LCP5 (small subunit rRNA maturation protein LCP5): null, heterozygous diploid, systematic mutation set PMID:29768403
- YGL239C: null, heterozygous diploid, systematic mutation set PMID:29768403
- PAM18 (Pam18p): null, heterozygous diploid, systematic mutation set PMID:29768403
- SWD1 (COMPASS subunit protein SWD1): null, heterozygous diploid, competitive growth, turbidostat growth in FPM medium, Relative growth score: -0.0072 PMID:22244311
- YIF1: null, heterozygous diploid, competitive growth, turbidostat growth in FPM medium, Relative growth score: -0.0051 PMID:22244311
- YGR111W: null, heterozygous diploid, competitive growth, turbidostat growth in FPM medium, Relative growth score: -0.0145 PMID:22244311
- RLF2: null, heterozygous diploid, competitive growth, conditions that mimic Phase I of a batch fermentation (equiv PMID:24040173
- RPL39: null, heterozygous diploid, competitive growth PMID:15716499
- UCC1: null, heterozygous diploid, competitive growth, conditions that mimic Phase II of a batch fermentation (equi PMID:24040173
- NPR3: null, heterozygous diploid, competitive growth, turbidostat growth in FPM medium, Relative growth score: -0.0033 PMID:22244311
- MSS116: null, heterozygous diploid, competitive growth, turbidostat growth in FPM medium, Relative growth score: -0.0031 PMID:22244311
- PCM1: null, heterozygous diploid, competitive growth, turbidostat growth in FPM medium, Relative growth score: -0.0041 PMID:22244311; null, heterozygous diploid, systematic mutation set PMID:29768403
- CPP2: null, heterozygous diploid, competitive growth, turbidostat growth in FPM medium, Relative growth score: -0.004 PMID:22244311
- SBH2: null, heterozygous diploid, competitive growth, turbidostat growth in FPM medium, Relative growth score: -0.0041 PMID:22244311
- NGK1: null, heterozygous diploid, competitive growth, turbidostat growth in FPM medium, Relative growth score: -0.0078 PMID:22244311
- RSC9: null, heterozygous diploid, systematic mutation set PMID:24374339
- SRB7: null, heterozygous diploid, competitive growth PMID:15716499; null, heterozygous diploid, systematic mutation set PMID:29768403
- APM3: null, heterozygous diploid, competitive growth, turbidostat growth in FPM medium, Relative growth score: -0.0113 PMID:22244311
- TSR1: null, heterozygous diploid, competitive growth, turbidostat growth in FPM medium, Relative growth score: -0.0024 PMID:22244311; null, heterozygous diploid, systematic mutation set PMID:29768403
- BDH1: null, heterozygous diploid, competitive growth, turbidostat growth in FPM medium, Relative growth score: -0.007 PMID:22244311
- PDR15: null, heterozygous diploid, competitive growth, turbidostat growth in FPM medium, Relative growth score: -0.0043 PMID:22244311
- SFG1: null, heterozygous diploid, competitive growth, conditions that mimic Phase I of a batch fermentation (equiv PMID:24040173
- ULP1: null, heterozygous diploid, systematic mutation set PMID:29768403
- GDE1: null, heterozygous diploid, competitive growth, turbidostat growth in FPM medium, Relative growth score: -0.0052 PMID:22244311
- ACC1: null, heterozygous diploid, competitive growth PMID:15716499
- MTQ2: null, heterozygous diploid, competitive growth, turbidostat growth in FPM medium, Relative growth score: -0.0065 PMID:22244311
- NAB3: null, heterozygous diploid, systematic mutation set PMID:29768403
- UBP13: null, heterozygous diploid, competitive growth, turbidostat growth in FPM medium, Relative growth score: -0.0044 PMID:22244311
- RAD52 (recombinase RAD52): null, heterozygous diploid, competitive growth, turbidostat growth in FPM medium, Relative growth score: -0.0079 PMID:22244311; null, heterozygous diploid, competitive growth, conditions that mimic Phase I of a batch fermentation (equiv PMID:24040173
- LOC1: null, heterozygous diploid, competitive growth PMID:15716499; null, heterozygous diploid, competitive growth, turbidostat growth in FPM medium, Relative growth score: -0.0029 PMID:22244311
- SRB6: null, heterozygous diploid, competitive growth, turbidostat growth in FPM medium, Relative growth score: -0.0054 PMID:22244311; null, heterozygous diploid, competitive growth, conditions that mimic Phase I of a batch fermentation (equiv PMID:24040173
- YEH1: null, heterozygous diploid, competitive growth, turbidostat growth in FPM medium, Relative growth score: -0.0053 PMID:22244311
- YDR094W: null, heterozygous diploid, competitive growth, turbidostat growth in FPM medium, Relative growth score: -0.0035 PMID:22244311
- BET5: null, heterozygous diploid, competitive growth, turbidostat growth in FPM medium, Relative growth score: -0.0045 PMID:22244311
- MNN9: null, heterozygous diploid, competitive growth, turbidostat growth in FPM medium, Relative growth score: -0.0105 PMID:22244311
- RRP7: null, heterozygous diploid, systematic mutation set PMID:29768403
- EPL1: null, heterozygous diploid, competitive growth, conditions that mimic Phase II of a batch fermentation (equi PMID:24040173; null, heterozygous diploid, systematic mutation set PMID:29768403
- PRO1: null, heterozygous diploid, competitive growth, turbidostat growth in FPM medium, Relative growth score: -0.0339 PMID:22244311
- STB1: null, heterozygous diploid, competitive growth, turbidostat growth in FPM medium, Relative growth score: -0.0053 PMID:22244311
- ECM33 (Ecm33p): null, heterozygous diploid, competitive growth PMID:15716499; null, heterozygous diploid, competitive growth, turbidostat growth in FPM medium, Relative growth score: -0.0142 PMID:22244311
- YJL032W: null, heterozygous diploid, competitive growth, turbidostat growth in FPM medium, Relative growth score: -0.0043 PMID:22244311; null, heterozygous diploid, systematic mutation set PMID:29768403
- RTG1: null, heterozygous diploid, competitive growth, turbidostat growth in FPM medium, Relative growth score: -0.0062 PMID:22244311
- YPR177C: null, heterozygous diploid, competitive growth, turbidostat growth in FPM medium, Relative growth score: -0.0032 PMID:22244311; null, heterozygous diploid, systematic mutation set PMID:29768403
- FOX2: null, heterozygous diploid, competitive growth, turbidostat growth in FPM medium, Relative growth score: -0.006 PMID:22244311
- DIG1: null, heterozygous diploid, competitive growth, turbidostat growth in FPM medium, Relative growth score: -0.0029 PMID:22244311
- COX5B: null, heterozygous diploid, competitive growth, turbidostat growth in FPM medium, Relative growth score: -0.0032 PMID:22244311
- LTP1: null, heterozygous diploid, competitive growth, turbidostat growth in FPM medium, Relative growth score: -0.0033 PMID:22244311
- DAN1: null, heterozygous diploid, competitive growth, turbidostat growth in FPM medium, Relative growth score: -0.0026 PMID:22244311
- YML089C: null, heterozygous diploid, competitive growth, turbidostat growth in FPM medium, Relative growth score: -0.0066 PMID:22244311
- YSC83: null, heterozygous diploid, competitive growth, turbidostat growth in FPM medium, Relative growth score: -0.0061 PMID:22244311
- RPC10: null, heterozygous diploid, competitive growth PMID:15716499; null, heterozygous diploid, systematic mutation set PMID:29768403
- PMT1: null, heterozygous diploid, competitive growth, turbidostat growth in FPM medium, Relative growth score: -0.0066 PMID:22244311
- RPS11B: null, heterozygous diploid, competitive growth PMID:15716499; null, heterozygous diploid, competitive growth, turbidostat growth in FPM medium, Relative growth score: -0.0053 PMID:22244311
- TAF7: null, heterozygous diploid, systematic mutation set PMID:29768403
- PMP1 (proteolipid ATPase): null, heterozygous diploid, competitive growth, turbidostat growth in FPM medium, Relative growth score: -0.0198 PMID:22244311
- ESC8: null, heterozygous diploid, competitive growth, turbidostat growth in FPM medium, Relative growth score: -0.0061 PMID:22244311
- ENP2: null, heterozygous diploid, competitive growth, turbidostat growth in FPM medium, Relative growth score: -0.0038 PMID:22244311; null, heterozygous diploid, systematic mutation set PMID:29768403
- RAD14: null, heterozygous diploid, competitive growth, turbidostat growth in FPM medium, Relative growth score: -0.0039 PMID:22244311
- SCS2: null, heterozygous diploid, competitive growth, turbidostat growth in FPM medium, Relative growth score: -0.0154 PMID:22244311
- YLR101C: null, heterozygous diploid, systematic mutation set PMID:29768403
- YGL074C: null, heterozygous diploid, competitive growth, turbidostat growth in FPM medium, Relative growth score: -0.0051 PMID:22244311; null, heterozygous diploid, systematic mutation set PMID:29768403
- PET123: null, heterozygous diploid, competitive growth, turbidostat growth in FPM medium, Relative growth score: -0.0041 PMID:22244311
- TMA23: null, heterozygous diploid, competitive growth, turbidostat growth in FPM medium, Relative growth score: -0.0039 PMID:22244311; null, heterozygous diploid, competitive growth, conditions that mimic Phase II of a batch fermentation (equi PMID:24040173
- SPC105: null, heterozygous diploid, competitive growth, turbidostat growth in FPM medium, Relative growth score: -0.0413 PMID:22244311; null, heterozygous diploid, systematic mutation set PMID:29768403
- SEC5: null, heterozygous diploid, competitive growth, turbidostat growth in FPM medium, Relative growth score: -0.0069 PMID:22244311; null, heterozygous diploid, systematic mutation set PMID:29768403
- PTC4: null, heterozygous diploid, competitive growth, turbidostat growth in FPM medium, Relative growth score: -0.0069 PMID:22244311
- SMU2: null, heterozygous diploid, competitive growth, turbidostat growth in FPM medium, Relative growth score: -0.0028 PMID:22244311
- MDL2: null, heterozygous diploid, competitive growth, turbidostat growth in FPM medium, Relative growth score: -0.0033 PMID:22244311
- OXR1: null, heterozygous diploid, competitive growth, turbidostat growth in FPM medium, Relative growth score: -0.004 PMID:22244311
- SRB5: null, heterozygous diploid, competitive growth, turbidostat growth in FPM medium, Relative growth score: -0.0146 PMID:22244311
- MNS1 (mannosyl-oligosaccharide 1,2-alpha-mannosidase): null, heterozygous diploid, competitive growth, turbidostat growth in FPM medium, Relative growth score: -0.0093 PMID:22244311
- RPL36A: null, heterozygous diploid, competitive growth, turbidostat growth in FPM medium, Relative growth score: -0.0057 PMID:22244311
- ACK1: null, heterozygous diploid, competitive growth, turbidostat growth in FPM medium, Relative growth score: -0.0032 PMID:22244311
- RVS161: null, heterozygous diploid, competitive growth, turbidostat growth in FPM medium, Relative growth score: -0.0031 PMID:22244311; null, heterozygous diploid, competitive growth, conditions that mimic Phase I of a batch fermentation (equiv PMID:24040173
- YFL063W: null, heterozygous diploid, competitive growth, turbidostat growth in FPM medium, Relative growth score: -0.0076 PMID:22244311
- SAP155 (Sap155p): null, heterozygous diploid, competitive growth, turbidostat growth in FPM medium, Relative growth score: -0.0117 PMID:22244311
- MDM12: null, heterozygous diploid, competitive growth, turbidostat growth in FPM medium, Relative growth score: -0.0048 PMID:22244311
- RPL34B: null, heterozygous diploid, competitive growth PMID:15716499; null, heterozygous diploid, competitive growth, turbidostat growth in FPM medium, Relative growth score: -0.0191 PMID:22244311
- LSB3: null, heterozygous diploid, competitive growth, turbidostat growth in FPM medium, Relative growth score: -0.0031 PMID:22244311
- YLL044W: null, heterozygous diploid, competitive growth, turbidostat growth in FPM medium, Relative growth score: -0.003 PMID:22244311
- PAD1: null, heterozygous diploid, competitive growth, turbidostat growth in FPM medium, Relative growth score: -0.0031 PMID:22244311
- YHR020W: null, heterozygous diploid, systematic mutation set PMID:29768403
- MET5: null, heterozygous diploid, competitive growth, turbidostat growth in FPM medium, Relative growth score: -0.0024 PMID:22244311
- KAP104: null, heterozygous diploid, systematic mutation set PMID:29768403
- IPP1: null, heterozygous diploid, systematic mutation set PMID:29768403
- RNR4: null, heterozygous diploid, competitive growth, turbidostat growth in FPM medium, Relative growth score: -0.003 PMID:22244311
- MET14: null, heterozygous diploid, competitive growth, turbidostat growth in FPM medium, Relative growth score: -0.005 PMID:22244311
- MTC7: null, heterozygous diploid, competitive growth, turbidostat growth in FPM medium, Relative growth score: -0.0155 PMID:22244311
- RPL21A: null, heterozygous diploid, competitive growth PMID:15716499; null, heterozygous diploid, competitive growth, turbidostat growth in FPM medium, Relative growth score: -0.0274 PMID:22244311
- VMA10: null, heterozygous diploid, competitive growth, turbidostat growth in FPM medium, Relative growth score: -0.0033 PMID:22244311
- OCA6: null, heterozygous diploid, competitive growth, conditions that mimic Phase I of a batch fermentation (equiv PMID:24040173
- CWC24: null, heterozygous diploid, systematic mutation set PMID:29768403
- DUG1: null, heterozygous diploid, competitive growth, turbidostat growth in FPM medium, Relative growth score: -0.002 PMID:22244311
- YAL045C: null, heterozygous diploid, competitive growth, turbidostat growth in FPM medium, Relative growth score: -0.0376 PMID:22244311
- EMG1: null, heterozygous diploid, systematic mutation set PMID:29768403
- SDH3: null, heterozygous diploid, competitive growth, turbidostat growth in FPM medium, Relative growth score: -0.0028 PMID:22244311
- ERP6: null, heterozygous diploid, competitive growth, turbidostat growth in FPM medium, Relative growth score: -0.0051 PMID:22244311
- BFR2: null, heterozygous diploid, systematic mutation set PMID:29768403
- ATG13: null, heterozygous diploid, competitive growth, turbidostat growth in FPM medium, Relative growth score: -0.0043 PMID:22244311
- CSL4: null, heterozygous diploid, competitive growth, turbidostat growth in FPM medium, Relative growth score: -0.0073 PMID:22244311
- GCN4: null, heterozygous diploid, competitive growth, turbidostat growth in FPM medium, Relative growth score: -0.0043 PMID:22244311
- SOH1: null, heterozygous diploid, competitive growth, turbidostat growth in FPM medium, Relative growth score: -0.0042 PMID:22244311
